Organism: Mus musculus
Source: miEAA, miRTarBase mature

microRNAs (6):
mmu-miR-146a-5p, mmu-miR-146b-5p, mmu-miR-301b-3p, mmu-miR-3082-5p, mmu-miR-466m-3p, mmu-miR-466o-3p

microRNA set: Slc47a1
